Organism: Sus scrofa
Source: Gene Ontology annotations
Aspect: cellular component
Evidence codes: IBA biological aspect of ancestor; IEA electronic annotation; IMP mutant phenotype; ISS sequence or structural similarity

Genes annotated directly (9):
- AQP1 (aquaporin 1): located in, IEA; ISS
- POPDC1 (popeye domain cAMP effector 1): is active in, IBA | located in, ISS; IEA
- DES (desmin): is active in, IBA | located in, ISS; IEA
- CACNG1 (calcium voltage-gated channel auxiliary subunit gamma 1): located in, ISS; IEA
- DMD (dystrophin): located in, IEA | is active in, IBA
- VCL (vinculin): located in, ISS; IEA
- ATP1A1 (ATPase Na+/K+ transporting subunit alpha 1): located in, IMP (part of heart) PMID:15563542; IEA | is active in, IBA
- FXYD1 (FXYD domain containing ion transport regulator 1): located in, IMP (part of heart) PMID:15563542; ISS; IEA
- CAV3 (caveolin 3): is active in, IBA | located in, ISS; IEA

Genes annotated directly: located in, IEA (40):
KRT8 OBSCN SNTB1 BGN KCNB1 CIB2 LAMA2 AQP4 SLC2A5 CACNB1 CLCN1 ANK3 SGCE AHNAK NOS1 CACNA1C ITGB1 CAMK2D CDH2 ATP1B1 SLMAP UTRN STAC3 DYSF ATP2B4
PDE9A CACNB2 STAC2 ANXA1 SLC2A7 KRT19 SLC2A4 LAMP1 SGCG PLEC FLOT1 STAC MYOT FLNC SGCA

Genes annotated directly: is active in, IBA (10):
- RYR3 (ryanodine receptor 3)
- RYR1 (ryanodine receptor 1)
- POPDC3 (popeye domain cAMP effector 3)
- CAV2 (caveolin 2)
- ANXA8 (annexin A8)
- CAV1 (caveolin 1)
- RYR2 (ryanodine receptor 2)
- SSPN (sarcospan)
- ANXA5 (annexin A5)
- POPDC2 (popeye domain cAMP effector 2)

Genes annotated directly: is active in, IBA | located in, IEA (11):
ALOX12, CDK5RAP1, CIB1, DAG1, PGM5, SGCB, SGCD, SGCZ, SLC8A3, SYNC, TRIM72

Further genes annotated to more specific terms (15):
- ANK2 (ankyrin 2)
- ATP1A2 (ATPase Na+/K+ transporting subunit alpha 2)
- BIN1 (bridging integrator 1)
- CACNA1S (calcium voltage-gated channel subunit alpha1 S)
- CACNA2D1 (calcium voltage-gated channel auxiliary subunit alpha2delta 1)
- CACNG4 (calcium voltage-gated channel auxiliary subunit gamma 4)
- CACNG6 (calcium voltage-gated channel auxiliary subunit gamma 6)
- CACNG7 (calcium voltage-gated channel auxiliary subunit gamma 7)
- CAPN3 (calpain 3)
- KCNJ2 (potassium inwardly rectifying channel subfamily J member 2)
- PPP3CB (protein phosphatase 3 catalytic subunit beta)
- SCN2B (sodium voltage-gated channel beta subunit 2)
- SCN5A (sodium voltage-gated channel alpha subunit 5)
- SLC8A1 (solute carrier family 8 member A1)
- STBD1 (starch binding domain 1)

GO term: sarcolemma
The outer membrane of a muscle cell, consisting of the plasma membrane, a covering basement membrane (about 100 nm thick and sometimes common to more than one fiber), and the associated loose network of collagen fibers.
Identifier: GO:0042383
Parent terms: is a plasma membrane
Child terms with annotated genes: T-tubule (27)
